Organism: Saccharomyces cerevisiae S288C
Source: Alliance of Genome Resources disease annotations
Evidence codes: IEA electronic annotation

Associated genes (1):
- ALG14 (N-acetylglucosaminyldiphosphodolichol N-acetylglucosaminyltransferase anchoring subunit ALG14): implicated via orthology, IEA based on ALG14 (Hsa)

Disease: congenital myasthenic syndrome 15
A congenital myasthenic syndrome characterized by onset of progressive fatigable proximal muscle weakness in childhood that has material basis in compound heterozygous mutation in the ALG14 gene on chromosome 1p21.
Identifier: DOID:0110658
Synonyms: CMS15; CMSWTA; congenital myasthenic syndrome 15 without tubular aggregates; congenital myasthenic syndrome without tubular aggregates
Parent terms: is a autosomal recessive disease; is a congenital myasthenic syndrome
